Organism: Homo sapiens
Source: Orphanet rare diseases and associated genes

Associated genes (1):
- GYS2 (glycogen synthase 2): disease-causing germline mutation(s)

Disease: Glycogen storage disease due to hepatic glycogen synthase deficiency
A rare genetically inherited anomaly of glycogen metabolism, considered a form of glycogen storage disease (GSD, or glycogenosis), characterized by post-meal hyperglycemia and fasting hypoglycemia. This is not a glycogenosis, strictly speaking, as there is no storage of glycogen, the enzyme deficiency preventing hepatic glycogen synthesis.
Identifier: ORPHA:2089
Parent terms: is a Glycogen storage disease due to glycogen synthase deficiency
